Organism: Homo sapiens
Source: Harmonizome dataset HMDB Metabolites of Enzymes
Set type: metabolite
Association: protein-metabolite associations by manual literature curation
Measurement: association by literature curation

Genes (34):
APOA1, APOA4, APOA5, APOB, APOC3, APOE, CD36, CEL, CES1, CETP, CPT1A, CPT1B, CPT2, DGAT1, DGAT2, LIPA, LIPC, LIPE, LIPF, LIPG, LPL, MGLL, MOGAT1, MOGAT2, MOGAT3,
MTTP, P4HB, PLB1, PNLIP, PNLIPRP1, PNLIPRP2, PNPLA3, PNPLA4, SLC27A1

Gene set: TG(16:0/18:3(6Z,9Z,12Z)/18:3(9Z,12Z,15Z))
Link: http://www.hmdb.ca/metabolites/HMDB44298
